PMC2872012__F4
Homo sapiens, Harmonizome dataset PFOCR Pathway Figure Associations 2024

Functional genetic network as defined by the bioPIXIE tool (Myers et al (Pathway Figure Optical Character Recognition, )

Study: PMC2872012
Link: https://pfocr.wikipathways.org/figures/PMC2872012__F4.html
Set type: pathway
Association: protein-pathway associations extracted from figures in published literature
Measurement: association by literature curation

Genes (9):
LEO1, RIC1, RTF1, SAP30, VPS18, VPS29, VPS36, VPS72, VPS8
